GO term: regulation of neurotransmitter uptake
Species: Sus scrofa
Database: Gene Ontology annotations
Description: Any process that modulates the frequency, rate or extent of the directed movement of a neurotransmitter into a neuron or glial cell.
Identifier: GO:0051580
Synonyms: regulation of neurotransmitter import; regulation of neurotransmitter reuptake
Parent terms: is a regulation of neurotransmitter transport
Regulates: regulates neurotransmitter uptake
Child terms with annotated genes: negative regulation of neurotransmitter uptake (1); positive regulation of neurotransmitter uptake (1); regulation of dopamine uptake involved in synaptic transmission (2); regulation of serotonin uptake (2); regulation of glutamate uptake involved in transmission of nerve impulse (1)
Aspect: biological process
Evidence codes: IEA electronic annotation

Genes annotated directly (1):
- FLOT1 (flotillin 1): involved in, IEA

Further genes annotated to more specific terms (4):
GDNF SNCA ITGB3 SLC17A8
